Organism: Homo sapiens
Source: miEAA, miRPathDB GO Cellular component mature

microRNAs (2):
- hsa-miR-146a-5p
- hsa-miR-34a-5p

microRNA set: death-inducing signaling complex
